Cell type: Dendritic cell, Meninge
Species: Mus musculus
Database: CellMarker 2.0
Cell Ontology: CL:0000451
Papers: Bcl6 controls meningeal Th17-B cell interaction in murine neuroinflammation. Proceedings of the National Academy of Sciences of the United States of America 2021 (PMID 34479995)
Tissue: Meninge
Condition: normal

Marker genes (3):
- Cd74 (CD74 antigen (invariant polypeptide of major histocompatibility complex, class II antigen-associated)): experiment (PMID 34479995)
- Clec9a (C-type lectin domain family 9, member a): experiment (PMID 34479995)
- Cst3 (cystatin C): experiment (PMID 34479995)
